synaptic vesicle localization (GO:0097479)
Drosophila melanogaster, FlyEnrichr library GO Biological Process 2018

Set type: genes annotated to a Gene Ontology biological process

Genes (22):
stnB, RhoGAP100F, Snap25, nonC, Liprin-alpha, unc-104, Cdk5, Miro, Khc, wrd, lap, Blos1, Fife, Rop, AP-2alpha, Syngr, stnA, shi, htt, Fmr1, DCTN1-p150, sesB
